microRNA set: large ribosomal subunit
Species: Mus musculus
Database: miEAA, miRPathDB GO Cellular component mature

microRNAs (2):
- mmu-miR-206-3p
- mmu-miR-222-3p
